Disease: Frank hematuria
Species: Homo sapiens
Database: DisGeNET, all sources
UMLS: C0473237
Class: Finding

Score 0.3 or more (1):
CFHR5

Score 0.1 to 0.3 (8):
COL4A3, GP1BA, GP1BB, GP9, HPRT1, ITGA2B, ITGB3, MFF-DT
